Organism: Caenorhabditis elegans
Source: WormEnrichr library GO Molecular Function 2018
Set type: genes annotated to a Gene Ontology molecular function

Genes (21):
C08F8.2, chd-3, chl-1, dog-1, evl-18, him-6, K02F3.12, psf-1, psf-2, rad-50, rcq-5, rha-1, rtel-1, ruvb-1, ruvb-2, sld-5, twnk-1, wrn-1, xpb-1, xpd-1, ythc-2

Set: DNA helicase activity (GO:0003678)
